protein hexamerization
Saccharomyces cerevisiae S288C, Gene Ontology annotations

The formation of a protein hexamer, a macromolecular structure consisting of six noncovalently associated identical or nonidentical subunits.

Identifier: GO:0034214
Synonyms: protein hexamer assembly; protein hexamer biosynthesis; protein hexamer biosynthetic process; protein hexamer formation
Parent terms: is a protein complex oligomerization
Aspect: biological process
Evidence codes: IDA direct assay; IMP mutant phenotype

Genes annotated directly (3):
- AFG2 (AAA family ATPase AFG2): involved in, IMP PMID:12006565
- MSP1 (protein-degrading AAA family ATPase MSP1): involved in, IDA PMID:28712723
- SPF1 (ion-transporting P-type ATPase SPF1): involved in, IDA PMID:30858337; IDA PMID:32541053
